# positive regulation of T cell apoptotic process (GO:0070234)

Organism: Homo sapiens
Source: miEAA, GO Annotations indirect mature

microRNAs (103):
- hsa-let-7g-3p
- hsa-miR-106a-5p
- hsa-miR-106b-3p
- hsa-miR-106b-5p
- hsa-miR-125a-5p
- hsa-miR-133a-3p
- hsa-miR-142-5p
- hsa-miR-146a-5p
- hsa-miR-153-3p
- hsa-miR-15a-5p
- hsa-miR-15b-5p
- hsa-miR-16-5p
- hsa-miR-17-5p
- hsa-miR-186-3p
- hsa-miR-195-5p
- hsa-miR-20a-5p
- hsa-miR-20b-5p
- hsa-miR-214-3p
- hsa-miR-218-5p
- hsa-miR-302a-3p
- hsa-miR-302b-3p
- hsa-miR-302c-3p
- hsa-miR-302d-3p
- hsa-miR-302e
- hsa-miR-3652
- hsa-miR-372-3p
- hsa-miR-373-3p
- hsa-miR-424-5p
- hsa-miR-4430
- hsa-miR-4438
- hsa-miR-4446-3p
- hsa-miR-4492
- hsa-miR-4498
- hsa-miR-4514
- hsa-miR-4640-5p
- hsa-miR-4692
- hsa-miR-4726-5p
- hsa-miR-4731-5p
- hsa-miR-4735-5p
- hsa-miR-4756-3p
- hsa-miR-4775
- hsa-miR-497-5p
- hsa-miR-5001-5p
- hsa-miR-506-5p
- hsa-miR-5089-5p
- hsa-miR-512-3p
- hsa-miR-519d-3p
- hsa-miR-520a-3p
- hsa-miR-520b-3p
- hsa-miR-520c-3p
- hsa-miR-520d-3p
- hsa-miR-520e-3p
- hsa-miR-520g-3p
- hsa-miR-520h
- hsa-miR-526b-3p
- hsa-miR-548a-5p
- hsa-miR-548ab
- hsa-miR-548ad-5p
- hsa-miR-548ae-5p
- hsa-miR-548ak
- hsa-miR-548am-5p
- hsa-miR-548ap-5p
- hsa-miR-548aq-5p
- hsa-miR-548ar-5p
- hsa-miR-548as-5p
- hsa-miR-548au-5p
- hsa-miR-548av-5p
- hsa-miR-548ay-5p
- hsa-miR-548b-5p
- hsa-miR-548bb-5p
- hsa-miR-548c-5p
- hsa-miR-548d-5p
- hsa-miR-548h-5p
- hsa-miR-548i
- hsa-miR-548j-5p
- hsa-miR-548k
- hsa-miR-548l
- hsa-miR-548o-5p
- hsa-miR-548w
- hsa-miR-548y
- hsa-miR-5589-5p
- hsa-miR-559
- hsa-miR-5590-3p
- hsa-miR-580-5p
- hsa-miR-590-3p
- hsa-miR-619-5p
- hsa-miR-6504-3p
- hsa-miR-6506-5p
- hsa-miR-6508-3p
- hsa-miR-6512-3p
- hsa-miR-6720-5p
- hsa-miR-6807-5p
- hsa-miR-6838-5p
- hsa-miR-6849-3p
- hsa-miR-6853-5p
- hsa-miR-6886-5p
- hsa-miR-7151-3p
- hsa-miR-762
- hsa-miR-8054
- hsa-miR-922
- hsa-miR-92a-3p
- hsa-miR-93-5p
- hsa-miR-98-5p
